# inner kinetochore

Organism: Nakaseomyces glabratus CBS 138
Source: Gene Ontology annotations
Aspect: cellular component
Evidence codes: IEA electronic annotation

The region of a kinetochore closest to centromeric DNA which contains many CENP proteins organized in various subcomplexes including CENP-C, CENP-LN, CENP-HIKM, CENP-OPQUR and CENP-TWSX, but excluding the CENP-A containing heterochromatin.

Genes annotated directly (2):
- CAGL0E05720g: part of, IEA
- CAGL0F01397g: part of, IEA

Further genes annotated to more specific terms (1):
- CAGL0B02673g

Identifier: GO:0000939
Synonyms: condensed chromosome inner kinetochore; condensed nuclear chromosome inner kinetochore; inner kinetochore of condensed chromosome; inner kinetochore of condensed nuclear chromosome
Parent terms: is a protein-containing complex; part of kinetochore
Child terms with annotated genes: Mis6-Sim4 complex (1)
